# mannosyl-inositol phosphorylceramide biosynthetic process

Organism: Aspergillus nidulans FGSC A4
Source: Gene Ontology annotations
Aspect: biological process
Evidence codes: IBA biological aspect of ancestor

The chemical reactions and pathways resulting in the formation of mannosyl-inositol phosphorylceramide, any lipid with a phosphodiester bridge between an inositol residue and the ceramide group which contains a phosphoryl (-P(O)=) groups and a mannose derivative.

Genes annotated directly (2):
- ANIA_06534 (mannosylinositol phosphorylceramide synthase catalytic subunit surA): involved in, IBA
- ANIA_11000 (glycosyltransferase family 32 protein): involved in, IBA

Identifier: GO:0051999
Synonyms: mannose inositol phosphoceramide biosynthetic process; mannose-inositol-P-ceramide (MIPC) biosynthetic process; mannosyl-inositol phosphorylceramide anabolism; mannosyl-inositol phosphorylceramide biosynthesis; mannosyl-inositol phosphorylceramide formation; mannosyl-inositol phosphorylceramide synthesis
Parent terms: is a mannosyl-inositol phosphorylceramide metabolic process; is a glycosphingolipid biosynthetic process; is a phospholipid biosynthetic process
